Organism: Homo sapiens
Source: DSigDB
Evidence: text mining of abstracts

Genes named with it (25):
- HSD17B4 (hydroxysteroid 17-beta dehydrogenase 4): PMID 22157325, 20406241, 22441345, 22828090, 21510830, 21122057
- AGTR1 (angiotensin II receptor type 1): PMID 21417713, 21987107, 20798130, 24768585, 20007350, 20211330
- DECR1 (2,4-dienoyl-CoA reductase 1): PMID 20857126, 20007350, 21859961, 19894030, 20543712, 23352204
- CASP3 (caspase 3): PMID 22089535, 20857126, 22386366, 24702827, 21228599
- ACKR5 (atypical chemokine receptor 5): PMID 24140549, 23257405, 22777192, 22986786, 23819050, 22134386
- NR3C2 (nuclear receptor subfamily 3 group C member 2): PMID 23864056, 20965951, 21467028, 23235363, 23615633, 20329582
- SERPINB2 (serpin family B member 2): PMID 22045153, 21628356, 23869885, 20814848, 23695772, 22058027
- ALB (albumin): PMID 23414196, 23864056, 22559034, 21350110, 23743807, 20921292
- PNPLA3 (patatin like domain 3, 1-acylglycerol-3-phosphate O-acyltransferase): PMID 23235355, 22349361, 22791702, 20543712, 25015438, 23894285
- SHBG (sex hormone binding globulin): PMID 22157325, 20406241, 22441345, 22828090, 21122057, 23354585
- AURKB (aurora kinase B): PMID 23319100, 20567239, 20075844, 22430830, 24222656
- AGT (angiotensinogen): PMID 21708467, 22536081, 20515798, 21987535, 23722042, 24470465
- BBS9 (Bardet-Biedl syndrome 9): PMID 23055424, 24739274, 24400438, 23649371, 23872160
- ANG (angiogenin): PMID 22262304, 20666571, 22791343, 20007350, 24694588, 23926185
- CDT1 (chromatin licensing and DNA replication factor 1): PMID 24388840, 20413453, 20179914, 20400651, 20496145
- INS (insulin): PMID 21747829, 22954672, 20921292, 22049232, 23250033, 24144054
- BEST1 (bestrophin 1): PMID 21059822, 21317148, 21293386, 19958778, 23541666, 23319100
- DIANPH: PMID 20515798, 20203685, 21125729, 23278708, 22559034, 21846157
- MAPK3 (mitogen-activated protein kinase 3): PMID 24637873, 21640714, 22642589, 22642589, 24998254, 22483258
- KNG1 (kininogen 1): PMID 21321303, 21736602, 20625318, 20462506, 24215514, 24420538
- MMP2 (matrix metallopeptidase 2): PMID 22571265, 22248199, 22248199, 21228599, 22483258, 24473199
- KCTD11 (potassium channel tetramerization domain containing 11): PMID 23460288, 20664543, 20515794, 23407438, 20515798, 21881521
- ACE (angiotensin I converting enzyme): PMID 20210772, 20675959, 23756824, 23873285, 21987535, 23878013
- IL6 (interleukin 6): PMID 22834767, 24858618, 24905308, 21124781, 21680850, 23545357
- MMP9 (matrix metallopeptidase 9): PMID 24768766, 22642589, 22642589, 21228599, 24473199

Compound: Aliskiren
